Gene set: PMC4477307 F10
Species: Homo sapiens
Database: Enrichr library PFOCR Pathways 2023
Study: PMC4477307
Set type: genes read from a pathway figure of a published paper
Resource: https://pfocr.wikipathways.org/

Genes (9):
- BAD (BCL2 associated agonist of cell death)
- CDH1 (cadherin 1)
- CRK (CRK proto-oncogene, adaptor protein)
- KRAS (KRas proto-oncogene, GTPase)
- PAK1 (p21 (RAC1) activated kinase 1)
- RAC1 (Rac family small GTPase 1)
- RALGDS (ral guanine nucleotide dissociation stimulator)
- SOS1 (SOS Ras/Rac guanine nucleotide exchange factor 1)
- TIAM1 (TIAM Rac1 associated GEF 1)
